# amylin receptor 2 signaling pathway

Organism: Sus scrofa
Source: Gene Ontology annotations
Aspect: biological process
Evidence codes: IEA electronic annotation

The series of molecular signals initiated by an extracellular amylin, or another ligand, combining with an amylin receptor 2 (AMY2), a G protein-coupled receptor complex, on the surface of the target cell. The AMY2 signaling pathway can also be initiated by adrenomedullin (AM/ADM).

Genes annotated directly (2):
- CALCR (calcitonin receptor): involved in, IEA
- RAMP2 (receptor activity modifying protein 2): involved in, IEA

Identifier: GO:0150060
Synonyms: AMY2 signaling pathway
Parent terms: is a amylin receptor signaling pathway
